Kinase: AXL (AXL receptor tyrosine kinase)
Species: Homo sapiens
Database: KEA3, PhosphoSitePlus 2021 library
Content: substrates from PhosphoSitePlus

Substrates (13):
AKT1 ELMO1 ELMO2 FYN HCK LCK LYN MLKL SRC STAT3 STAT5A STAT5B YES1
